regulation of metalloenzyme activity
Homo sapiens, Harmonizome dataset GO Biological Process Annotations

Any process that modulates the frequency, rate or extent of activity of a metalloenzyme. A metalloenzyme is any enzyme that contains metal. (Gene Ontology, GO_0048552)

Link: http://amigo.geneontology.org/amigo/term/GO:0048552
Set type: biological process
Association: gene-biological process associations from curated gene annotations
Measurement: association by literature curation

Genes (12):
- RLN2 (relaxin 2)
- ATP7A (ATPase copper transporting alpha)
- CAV1 (caveolin 1)
- FXN (frataxin)
- CIB1 (calcium and integrin binding 1)
- TMBIM1 (transmembrane BAX inhibitor motif containing 1)
- CDC42 (cell division cycle 42)
- TIMP1 (TIMP metallopeptidase inhibitor 1)
- TIMP3 (TIMP metallopeptidase inhibitor 3)
- TIMP2 (TIMP metallopeptidase inhibitor 2)
- FGFR4 (fibroblast growth factor receptor 4)
- TIMP4 (TIMP metallopeptidase inhibitor 4)
